# dyskeratosis congenita

Organism: Mus musculus
Source: Alliance of Genome Resources disease annotations
Evidence codes: IEA electronic annotation; TAS traceable author statement

A skin disease characterized by cutaneous pigmentation, premature graying, dystrophy of the nails, leukoplakia of the oral mucosa, continuous lacrimation due to atresia of the lacrimal ducts, often thrombocytopenia, anemia, testicular atrophy in the male carriers and predisposition to cancer.

Associated genes (8):
- Tinf2 (Terf1 (TRF1)-interacting nuclear factor 2): implicated, TAS (Tinf2<tm2.2Tdl>) PMID:24449270
- Dclre1b (DNA cross-link repair 1B): implicated via orthology, IEA based on DCLRE1B (Hsa)
- Ten1 (TEN1 telomerase capping complex subunit): implicated, TAS (Ten1<em1(IMPC)Hmgu>) PMID:40215293
- Wrap53 (WD repeat containing, antisense to Trp53): implicated via orthology, IEA based on WRAP53 (Hsa)
- Nop10 (NOP10 ribonucleoprotein): implicated via orthology, IEA based on nop10 (Dre)
- Dkc1 (dyskeratosis congenita 1, dyskerin): implicated, TAS (Dkc1<tm1.1Pjma>) PMID:21241452; TAS (Dkc1<tm1Ppp>) PMID:12522253 | implicated via orthology, IEA based on DKC1 (Hsa), Nop60B (Dme)
- Gar1 (GAR1 ribonucleoprotein): implicated via orthology, IEA based on gar1 (Dre)
- Trp53 (transformation related protein 53): implicated, TAS (Trp53<tm1.1Tldo>) PMID:23770245

Shown not to apply (1):
- Dkc1 : not implicated, TAS (Dkc1<tm2Pjma>) PMID:19391112; TAS (Dkc1<tm3Pjma>) PMID:19391112

Further genes annotated to more specific terms (6):
- Tyms (thymidylate synthase)
- Acd (adrenocortical dysplasia)
- Parn (poly(A)-specific ribonuclease (deadenylation nuclease))
- Rtel1 (regulator of telomere elongation helicase 1)
- Tert (telomerase reverse transcriptase)
- Nhp2 (NHP2 ribonucleoprotein)

Identifier: DOID:2729
Parent terms: is a digenic disease; is a Skin Abnormalities; is a Genetic Skin Diseases
Child terms with annotated genes: digenic dyskeratosis congenita (1); Autosomal Dominant Dyskeratosis Congenita (3); Autosomal Recessive Dyskeratosis Congenita (5)
